PROPIVERINE
Homo sapiens, Probes & Drugs

Targets (17):
- SLC6A3 (solute carrier family 6 member 3): biochemical pActivity 4.8
- HTR2B (5-hydroxytryptamine receptor 2B): cellular pActivity 4.8
- OPRM1 (opioid receptor mu 1): biochemical pActivity 5.78
- DRD3 (dopamine receptor D3): biochemical pActivity 5.6
- HTR2A (5-hydroxytryptamine receptor 2A): cellular pActivity 4.58
- HTR2C (5-hydroxytryptamine receptor 2C): biochemical pActivity 5.0
- CHRM5 (cholinergic receptor muscarinic 5): antagonist
- MLNR (motilin receptor): biochemical pActivity 4.82
- CHRM1 (cholinergic receptor muscarinic 1): antagonist; biochemical pActivity 5.77; cellular pActivity 6.23
- OPRK1 (opioid receptor kappa 1): biochemical pActivity 4.96
- KCNH2 (potassium voltage-gated channel subfamily H member 2): biochemical pActivity 5.5
- CHRM2 (cholinergic receptor muscarinic 2): antagonist; cellular pActivity 5.44
- ADRA1A (adrenoceptor alpha 1A): antagonist
- HRH1 (histamine receptor H1): biochemical pActivity 4.75
- CHRM3 (cholinergic receptor muscarinic 3): antagonist; biochemical pActivity 6.08
- CHRM4 (cholinergic receptor muscarinic 4): antagonist
- CACNA1C (calcium voltage-gated channel subunit alpha1 C): antagonist; cellular pActivity 4.38
